# sebaceous carcinoma

Organism: Homo sapiens
Source: Harmonizome dataset DISEASES Text-mining Gene-Disease Association Evidence Scores
Set type: disease
Association: gene-disease associations from automated text-mining of biomedical literature
Measurement: association by text-mining

Genes (50):
- PLIN2 (perilipin 2)
- MSH2 (mutS homolog 2)
- MLH1 (mutL homolog 1)
- PLIN1 (perilipin 1)
- PODN (podocan)
- PIP (prolactin induced protein)
- PTGER4 (prostaglandin E receptor 4)
- PMS2 (PMS1 homolog 2, mismatch repair system component)
- MSH6 (mutS homolog 6)
- KRT15 (keratin 15)
- KRT14 (keratin 14)
- AR (androgen receptor)
- ABHD5 (abhydrolase domain containing 5, lysophosphatidic acid acyltransferase)
- KRT7 (keratin 7)
- TP53 (tumor protein p53)
- KRT20 (keratin 20)
- IARS1 (isoleucyl-tRNA synthetase 1)
- KRT19 (keratin 19)
- KRT5 (keratin 5)
- PDPN (podoplanin)
- KRT16 (keratin 16)
- FDFT1 (farnesyl-diphosphate farnesyltransferase 1)
- MIB1 (MIB E3 ubiquitin protein ligase 1)
- KRT8 (keratin 8)
- ERBB2 (erb-b2 receptor tyrosine kinase 2)
- MLANA (melan-A)
- CRYAA (crystallin alpha A)
- MCM2 (minichromosome maintenance complex component 2)
- REEP5 (receptor accessory protein 5)
- PMS1 (PMS1 homolog 1, mismatch repair system component)
- CYP17A1 (cytochrome P450 family 17 subfamily A member 1)
- STAT5A (signal transducer and activator of transcription 5A)
- FOXO4 (forkhead box O4)
- TERT (telomerase reverse transcriptase)
- CD68 (CD68 molecule)
- LTF (lactotransferrin)
- MCM7 (minichromosome maintenance complex component 7)
- GPANK1 (G-patch domain and ankyrin repeats 1)
- AMACR (alpha-methylacyl-CoA racemase)
- PCNA (proliferating cell nuclear antigen)
- PGRMC1 (progesterone receptor membrane component 1)
- BCL2 (BCL2 apoptosis regulator)
- HLA-DQB1 (major histocompatibility complex, class II, DQ beta 1)
- CD34 (CD34 molecule)
- CDKN2A (cyclin dependent kinase inhibitor 2A)
- CRYAB (crystallin alpha B)
- ETV6 (ETS variant transcription factor 6)
- KITLG (KIT ligand)
- CDKN1A (cyclin dependent kinase inhibitor 1A)
- LYZ (lysozyme)
